Set: dynein arm defect of respiratory motile cilia
Species: Homo sapiens
Database: Harmonizome dataset HPO Gene-Disease Associations
Description: An anomaly of the dynein arms of motile cilia. This feature is usually appreciated by electron microscopy. (Human Phenotype Ontology, HP_0012255)
Link: http://compbio.charite.de/hpoweb/showterm?id=HP:0012255
Set type: phenotype
Association: gene-phenotype associations by mapping disease genes to disease phenotypes
Measurement: association by data aggregation

Genes (8):
CCDC39, DNAAF1, DNAAF11, DNAAF3, DNAAF5, DNAL1, NME8, ODAD1
